Organism: Homo sapiens
Source: Probes & Drugs

Targets (7):
- MAPT (microtubule associated protein tau): biochemical pActivity 4.85
- ALOX12 (arachidonate 12-lipoxygenase, 12S type): biochemical pActivity 4.4
- TP53 (tumor protein p53): biochemical pActivity 4.5
- MAPK1 (mitogen-activated protein kinase 1): biochemical pActivity 4.55
- RORC (RAR related orphan receptor C): biochemical pActivity 4.9
- CYP3A4 (cytochrome P450 family 3 subfamily A member 4): biochemical pActivity 5.8
- FFP: biochemical pActivity 4.78

Compound: WAY-321341
